Organism: Xenopus laevis
Source: Gene Ontology annotations
Aspect: cellular component
Evidence codes: IEA electronic annotation; ISS sequence or structural similarity

Genes annotated directly (6):
- acta2.S (actin alpha 2, smooth muscle S homeolog): located in, ISS (part of mesenchymal stem cell)
- actc1.L (actin, alpha, cardiac muscle 1 L homeolog): located in, ISS (part of mesenchymal stem cell)
- acta1.L (actin, alpha 1, skeletal muscle L homeolog): located in, ISS (part of mesenchymal stem cell)
- MGC75582.L (MGC75582, possible similarity to act2 L homeolog): located in, ISS (part of mesenchymal stem cell)
- spef1.S (sperm flagellar 1 S homeolog): located in, ISS
- fgf13.L (fibroblast growth factor 13 L homeolog): located in, ISS; IEA

Genes annotated directly: located in, IEA (27):
abi1.L, abi1.S, abi2.L, abi2.S, baiap2.L, cd302.S, enah.L, enah.S, farp1.S, fscn1.L, fscn1.S, inppl1a.L, kitlg.L, kitlg.S, mtm1.L, mtm1.S, mtmr1.L, mtmr2.L, mtmr2.S, myo6.L, myo6.S, ngdn.L, nherf1.L, nherf1.S, ripor2.L,
ripor2.S, tenm2.L

Further genes annotated to more specific terms (22):
- abitram.S (actin binding transcription modulator S homeolog)
- antxr1.L (ANTXR cell adhesion molecule 1 L homeolog)
- antxr1.S (ANTXR cell adhesion molecule 1 S homeolog)
- arf6.2.L (ADP ribosylation factor 6 L homeolog)
- arf6.2.S (ADP ribosylation factor 6 S homeolog)
- arf6.L (ARF GTPase 6 L homeolog)
- arf6.S (ARF GTPase 6 S homeolog)
- fmr1.L (fragile X messenger ribonucleoprotein 1 L homeolog)
- fmr1.S (fragile X messenger ribonucleoprotein 1 S homeolog)
- gap43.L (growth associated protein 43 L homeolog)
- gap43.S (growth associated protein 43 S homeolog)
- morn4.L (MORN repeat containing 4 L homeolog)
- morn4.S (MORN repeat containing 4 S homeolog)
- myo3a.L (myosin IIIA L homeolog)
- osbpl3.L (oxysterol binding protein like 3 L homeolog)
- osbpl3.S (oxysterol binding protein like 3 S homeolog)
- palm.L (paralemmin L homeolog)
- palm.S (paralemmin S homeolog)
- snx9.L (sorting nexin 9 L homeolog)
- vasp.L (vasodilator stimulated phosphoprotein L homeolog)
- vil1.L (villin 1 L homeolog)
- vil1.S (villin 1 S homeolog)

GO term: filopodium
Thin, stiff, actin-based protrusion extended by the leading edge of a motile cell such as a crawling fibroblast or amoeba, or an axonal or dendritic growth cone, or a dendritic shaft.
Identifier: GO:0030175
Parent terms: is a actin-based cell projection
Child terms with annotated genes: filopodium membrane (11); filopodium tip (11); dendritic filopodium (2); growth cone filopodium (2)
